# retrotransposition

Organism: Canis lupus familiaris
Source: Gene Ontology annotations
Aspect: biological process
Evidence codes: IBA biological aspect of ancestor

A type of transposition in which a transposable element (transposon) copies and pastes itself into a different genomic location by transcription and convertsion of the transcribed RNA back into DNA through reverse transcription.

Genes annotated directly: involved in, IBA (33):
A0A8I3MGK0, A0A8I3MLN1, A0A8I3MQ55, A0A8I3MTQ8, A0A8I3N017, A0A8I3N0G5, A0A8I3N4G6, A0A8I3NCH4, A0A8I3NEX8, A0A8I3NP45, A0A8I3NT96, A0A8I3NTA7, A0A8I3NW83, A0A8I3P1J1, A0A8I3P5Z5, A0A8I3P8Q6, A0A8I3PAA0, A0A8I3PBC6, A0A8I3PBI3, A0A8I3PCT7, A0A8I3PGJ6, A0A8I3PH32, A0A8I3PS90, A0A8I3PX57, A0A8I3PZI4,
A0A8I3PZP4, A0A8I3RUI4, A0A8I3RYC7, A0A8I3S1A3, A0A8I3S2B8, A0A8I3S7Z5, A0A8I3SA62, L1TD1

Identifier: GO:0032197
Synonyms: Class I transposition; retrotransposon transposition; RNA-mediated transposition; transposition via RNA intermediate; transposition, RNA-mediated
Parent terms: is a transposition
